Storm syndrome
Homo sapiens, Enrichr library Rare Diseases AutoRIF Gene Lists

Set type: genes associated with a disease
Resource: https://amp.pharm.mssm.edu/geneshot/

Genes (231):
TRH, KLF2, KCNE1, CHIA, BAD, CA2, CSF3R, CYP2C19, SCN5A, ZC3H12D, MSC, RAC1, RIPK1, TTPA, CXCL11, GAL, HMGB1, CARS1, DAXX, IL18, HLA-DRB1, EMD, GPI, PIAS1, TGFB1,
RELA, CD40, EBF1, RAPGEF3, TG, CALU, HMOX1, TLR9, DERA, LTA, RAN, CCL2, HOXA9, DBP, LY6D, TNF, KCNQ1, BAX, PTMS, PALM, SHARPIN, CD163, CDKL5, FAS, ADO,
FMR1, REN, VASP, CD36, NOTO, ZEB2, FOXP3, MECP2, HECTD2, CD1D, STAT1, C3, CTLA4, ANG, SMO, IFITM3, ITK, IKBKB, CHRD, TWIST1, TLR3, VEGFA, TET1, PTCH1, KCNH2,
HLA-G, OAS1, BRCA1, ANK2, TPO, ARID5A, CYP1B1, ALB, IL6, MLN, TLR8, FOS, ARHGEF1, DSE, IL1RN, VIP, CALCA, POLL, CASP1, SELL, CACNA2D1, SP4, CA1, STAT3, KIT,
FHL2, CD68, BOLL, MYD88, MARCO, ATM, GYPA, TST, RAD51C, TACSTD2, CASP3, TLR1, SARS1, KCNQ2, JAK1, TNFAIP3, CD69, GAN, SCT, PCNA, CRB3, HDAC1, KY, NODAL, APC,
CPZ, KCNQ3, GATA1, CCL5, INHA, MVP, CD14, NPHP1, HGF, SHBG, RANGRF, CD4, BRCA2, G6PD, ADAMTS13, IL15, FOXG1, CD28, HLA-A, TLR4, CAD, IL21R, KCNE2, RHO, NAV1,
CAST, CRADD, RIPK3, UST, VIM, AMN, IFNG, KCNJ2, IL17C, GJB2, MUM1, PPARD, MAL, CD5, NUMB, APCS, RPE, GATA3, PEPD, MAF, EBP, IL33R, STX2, CXCL10, CD52,
PTGS2, POMC, NES, COLEC11, TMIGD2, ACADVL, TCTN2, COIL, CCL4, RPGRIP1L, PITX2, TLR2, CASP8, MR1, ATR, LMNA, IL33, RAG2, TBX21, SCN1B, SRI, ACE, TLE5, IL2, MIP,
CCL8, TLR7, IL10, PTPN11, PIP, SAG, PRKN, TOX, ECD, AGA, COL1A2, OAS2, LRP2, COLEC10, PANK2, SCD, CUBN, PTH, ERBB2, ADA, MBD2, STXBP2, CAPS, NTM, MLKL,
CA3, MOK, IL2RA, FES, ZNF469, FRY
